positive regulation of osteoclast proliferation
Macaca mulatta, Gene Ontology annotations

Any process that increases the rate, frequency, or extent of the multiplication or reproduction of osteoclasts, resulting in the expansion of an osteoclast cell population.

Identifier: GO:0090290
Parent terms: is a positive regulation of leukocyte proliferation; is a regulation of osteoclast proliferation
Regulates: positively regulates osteoclast proliferation
Aspect: biological process
Evidence codes: IEA electronic annotation

Genes annotated directly (2):
- NMB (neuromedin B): involved in, IEA
- NMBR (neuromedin B receptor): involved in, IEA
